Gene set: Pyruvaldehyde
Species: Homo sapiens
Database: Harmonizome dataset MW Enzyme Metabolite Associations
Link: https://www.kegg.jp/entry/C00546
Set type: metabolite
Association: protein-metabolite associations from low-throughput or high-throughput metabolomics studies
Measurement: association by data aggregation

Genes (7):
- AKR1B1 (aldo-keto reductase family 1 member B)
- AKR1B10 (aldo-keto reductase family 1 member B10)
- AOC3 (amine oxidase copper containing 3)
- GLO1 (glyoxalase I)
- GRHPR (glyoxylate and hydroxypyruvate reductase)
- MAOA (monoamine oxidase A)
- MAOB (monoamine oxidase B)
